GO term: S-(hydroxymethyl)glutathione dehydrogenase (NADP+) activity
Species: Dictyostelium discoideum
Database: Gene Ontology annotations
Description: Catalysis of the reaction: S-(hydroxymethyl)glutathione + NADP+ = S-formylglutathione + NADPH + H+.
Identifier: GO:0106321
Parent terms: is a S-(hydroxymethyl)glutathione dehydrogenase [NAD(P)+] activity
Aspect: molecular function
Evidence codes: IEA electronic annotation; ISS sequence or structural similarity

Genes annotated directly (1):
- adh5 (alcohol dehydrogenase, class 3): enables, ISS; IEA
